Organism: Homo sapiens
Source: miEAA, GO Annotations indirect mature

microRNAs (37):
hsa-miR-6825-5p hsa-miR-10b-5p hsa-miR-874-5p hsa-miR-27a-3p hsa-miR-4667-5p hsa-miR-27a-5p hsa-miR-10a-5p hsa-miR-7153-5p hsa-miR-1304-3p hsa-miR-6878-5p hsa-miR-6852-5p hsa-miR-8089 hsa-miR-146a-5p hsa-miR-328-3p hsa-miR-6763-5p hsa-miR-1285-5p hsa-miR-3175 hsa-miR-1343-5p hsa-miR-582-3p hsa-miR-504-5p hsa-miR-5699-5p hsa-miR-6791-5p hsa-miR-127-3p hsa-miR-744-5p hsa-miR-6847-5p
hsa-miR-146b-5p hsa-miR-5008-5p hsa-miR-124-3p hsa-miR-4700-5p hsa-miR-4257 hsa-miR-939-5p hsa-miR-4292 hsa-miR-1260b hsa-miR-3150a-3p hsa-miR-335-5p hsa-miR-3691-3p hsa-miR-206

microRNA set: negative regulation of fibroblast apoptotic process (GO:2000270)
